Organism: Homo sapiens
Source: miEAA, miRTarBase mature

microRNAs (2):
- hsa-miR-125b-5p
- hsa-miR-320a-3p

microRNA set: ENPEP
